lipolytic
Homo sapiens, Harmonizome dataset GeneRIF Biological Term Annotations

Set type: biological term
Association: gene-biological term associations from literature-supported statements describing functions of genes
Measurement: association by literature curation

Genes (21):
- ACOT8 (acyl-CoA thioesterase 8)
- ADRA2A (adrenoceptor alpha 2A)
- ADRB2 (adrenoceptor beta 2)
- ANGPTL3 (angiopoietin like 3)
- APOE (apolipoprotein E)
- CD5L (CD5 molecule like)
- CES1 (carboxylesterase 1)
- FAS (Fas cell surface death receptor)
- FGF21 (fibroblast growth factor 21)
- GH1 (growth hormone 1)
- HSD11B1 (hydroxysteroid 11-beta dehydrogenase 1)
- LIPC (lipase C, hepatic type)
- LIPE (lipase E, hormone sensitive type)
- LPL (lipoprotein lipase)
- LRAT (lecithin retinol acyltransferase)
- PLAAT2 (phospholipase A and acyltransferase 2)
- PLAAT3 (phospholipase A and acyltransferase 3)
- PLIN1 (perilipin 1)
- PNPLA2 (patatin like domain 2, triacylglycerol lipase)
- PRKAR2B (protein kinase cAMP-dependent type II regulatory subunit beta)
- USF1 (upstream transcription factor 1)
